Organism: Homo sapiens
Source: miEAA, NPInter mature

microRNAs (4):
hsa-miR-19b-1-5p, hsa-miR-106a-3p, hsa-miR-130b-3p, hsa-miR-19b-2-5p

microRNA set: RP11-282D2.4
